normal mitotic G1 cell size control checkpoint following nitrogen starvation-induced arrest in G1 phase
Schizosaccharomyces pombe, PomBase single-locus phenotype annotations

A cell cycle checkpoint phenotype in which a mitotic cell size control checkpoint is normal (i.e. indistinguishable from wild type) when the cell re-enters the mitotic cell cycle following nitrogen starvation-induced arrest in G1 phase. A mitotic cell size control checkpoint normally prevents cell cycle progression from G1 to S phase until the cell reaches a certain size.

Identifier: FYPO:0006907
Synonyms: normal mitotic G1 cell size control checkpoint activation following nitrogen starvation-induced arrest in G1 phase; normal mitotic G1 cell size control checkpoint following nitrogen starvation-induced arrest in G1 phase during vegetative growth; normal mitotic G1 cell size control checkpoint following nitrogen starvation-induced G1 phase arrest
Parent terms: is a normal mitotic G1 cell size control checkpoint

Genes whose perturbation gives this phenotype (1):
- wee1 (protein kinase Wee1): wee1-50 (amino_acid_mutation, Not assayed or wild type, Substance quantification) PMID:872890
